# SREBP2 21459322 ChIP-Seq LIVER Mouse

Organism: Mus musculus
Source: Enrichr library ChEA 2022
Set type: target genes near binding peaks of a transcription factor in ChIP experiments
Resource: https://maayanlab.cloud/chea3/

Genes (801):
Abca7, Abcb10, Abhd13, Abl1, Acap3, Acss2, Actr2, Acvr1b, Adam18, Adam7, Adarb1, Adcy1, Adcy5, Adipor2, Aftph, Agbl2, Agpat5, Aifm2, Aimp2, Aip, Ak1, Aldoc, Alkbh1, Ankrd10, Ankrd13b,
Ankrd33, Ankrd40, Anks3, Ap4e1, Apeh, Apof, Arf5, Arglu1, Arhgap12, Arhgap9, Arhgef7, Arhgef9, Arid2, Arl2, Arsa, Asap1, Aspa, Asph, Asxl2, Atad2, Atf6b, Atg2a, Atoh8, Atp11a, Atp13a2,
Atp1a2, Atp6v1h, Atpaf2, Aup1, Aven, Avp, Axin1, B3gnt2, B3gnt8, B4galt7, Bag6, Bahcc1, Bambi, Banf1, Baz2a, Birc2, Bloc1s1, Bmi1, Bnip3l, Bpifa1, Bpifb2, Brd2, Bri3bp, Brms1, Bsnd,
Btbd16, C1d, C1galt1, C1qb, C1qtnf4, C2cd4c, Cabp7, Cacna1d, Cadps2, Calb2, Calcoco2, Camk2n2, Camsap3, Capza2, Card14, Cars2, Casd1, Catsper3, Cav1, Cbx4, Ccdc117, Ccdc120, Ccdc142, Ccdc154, Ccdc157,
Ccdc88a, Ccl25, Ccm2, Ccne2, Ccny, Cct3, Cd52, Cdc14a, Cdc16, Cdc42bpg, Cdc6, Cdh15, Cdhr2, Cdk4, Cdk5, Cdkn2d, Cdnf, Ceacam1, Ceacam5, Cep68, Cerk, Ces4a, Cfl1, Chadl, Chaf1b,
Chchd7, Chd7, Chga, Chka, Chmp4c, Ciita, Cilp, Clcn1, Cldn25, Clic3, Clock, Cmtm8, Cnih2, Cnksr3, Cnn2, Col18a1, Col4a1, Col4a2, Colec12, Comt, Coq10a, Coro1b, Coro6, Cox6a1, Coxfa4,
Cpeb4, Cpn2, Cpne3, Cpne7, Cpt1a, Creb3l3, Crem, Csgalnact1, Csnk2b, Ctnnal1, Ctsf, Ctxn1, Cul2, Cul4a, Cx3cl1, Cyb5d2, Cyp8b1, Dazap2, Dbnl, Dcaf13, Dcps, Dcun1d2, Dcun1d5, Ddn, Ddx1,
Ddx19b, Ddx41, Decr1, Def6, Def8, Dennd4c, Deptor, Derl1, Dgcr2, Dip2c, Dlat, Dll1, Dnajb1, Dnajb14, Dnajc27, Dnmt3a, Dock6, Dolpp1, Dpagt1, Dpm2, Dpp3, Dpy19l4, Drap1, Dscc1, Dtnb,
Dusp4, Dync2h1, E2f1, Ebag9, Efcab7, Efnb2, Efr3a, Ehbp1, Ehd1, Eif1ad, Eif3e, Eif4e1b, Eif4enif1, Eif4g3, Eif5b, Eif6, Elavl1, Elk4, Elmod2, Elmod3, Elovl2, Eny2, Epc1, Erh, Esco1,
Etaa1, Evi5l, Ewsr1, Exosc1, Ext1, Eya3, F11r, F13b, Fads6, Fam110b, Fam151a, Fam171a1, Fam171b, Fam3c, Fam50b, Fam89b, Fancl, Farp2, Fau, Fbxo25, Fbxo5, Fchsd1, Fezf1, Fgd2, Fgf11,
Fgf18, Fgf2, Fgf4, Fibp, Fignl1, Fignl2, Fkbp2, Flii, Fndc5, Foxp2, Frmd8, Fzr1, Galntl5, Gart, Gas2l1, Gas6, Gata6, Gcat, Gcgr, Gcnt3, Gdap2, Gdi2, Gem, Gfra4, Ggt7,
Ghr, Gigyf1, Gjc1, Gjd3, Glcci1, Gls, Glyr1, Gmfg, Gmip, Gmnn, Gnat1, Gnb1, Gnb3, Golm1, Gpank1, Gpr101, Gpr17, Gpr35, Gpr85, Grb7, Greb1l, Grin3b, Grtp1, Gtpbp1, Gxylt1,
Hapln4, Hdac5, Hectd3, Hes6, Hes7, Hic1, Hic2, Hif1an, Hjurp, Hnrnpab, Hoxa10, Hoxa3, Hoxb1, Hoxd10, Hoxd4, Hps4, Hs3st3b1, Hsf4, Hspa14, Htr2b, Htra2, Hus1, Hyal1, Ica1, Icam5,
Idi1, Ier2, Ifnar1, Igdcc4, Igfals, Igfbp1, Il17rc, Il18, Il2, Il22ra2, Impa1, Impdh1, Impdh2, Ing1, Ing3, Inpp5f, Insr, Ints8, Irs2, Itfg2, Itgb2, Itln1, Jsrp1, Kcp, Kdm2a,
Kdm5c, Khdrbs3, Kif18b, Kif5b, Kifc1, Kifc2, Klc2, Klf2, Klf6, Klf8, Klf9, Mafa, Lamp1, Larp1, Larp4b, Lctl, Lgi4, Lig4, Limk2, Tgs1, Lmod3, Lonp1, Lrp12, Lrp5, Lrrc26,
Lrrc8a, Lsm12, Ltbp3, Ltbr, Ly6g5b, Lyn, Lypla1, Map1lc3b, Map2k2, Map2k7, Map3k2, Map3k8, Map4k2, Mcm9, Mcoln1, Mcph1, Mdfic, Med1, Med24, Mef2d, Meis1, Met, Mex3d, Mib1, Mib2,
Mios, Mlec, Mnt, Mpg, Mpp7, Mpst, Mrfap1, Mrpl12, Mrpl15, Mrpl49, Mrps24, Mrs2, Mta3, Mthfd1l, Mtmr3, Mtmr4, Mtss1, Mus81, Mybpc3, Myl6, Myo1c, Myo1d, Naa30, Naa38, Nacc1,
Nanp, Drg1, Ndrg1, Ndufs7, Ndufv1, Necab1, Nedd9, Nek8, Nf2, Nrf1, Nfs1, Nfya, Nhlrc1, Nhp2, Nlgn2, Nlrc5, Nme3, Nmt2, Nod2, Notum, Npm1, Cnp, Nprl3, Sf1, Nrn1, Nsmaf,
Nsmce2, Nt5c1b, Nubp2, Nudcd1, Nudt22, Nufip2, Oas3, Ogdh, Ogg1, Orc2, Osgin2, Otud6b, Otx1, Ovol1, Paip2, Pank2, Papolg, Patz1, Pax2, Pcdh1, Pcid2, Pcmtd1, Pcyt2, Pdcd11, Pdcd7,
Pdcl2, Pde6c, Pde6g, Pdlim4, Pdp1, Peg10, Peli1, Penk, Per1, Pfn3, Phf20l1, Phf23, Phlda3, Pigc, Pigh, Pik3ip1, Pisd, Pitpnm1, Pkd1l3, Pkd2l2, Pkn1, Pla2g4d, Plag1, Plec, Plekhf2,
Plk4, Pms2, Pold2, Poldip2, Polr1b, Rpa2, Polr1c, Pon2, Ppara, Pphln1, Ppia, Ppl, Ppm1b, Ppm1k, Ppm1l, Ppp1ca, Ppp1r14b, Ppp1r9a, Ppp2r5b, Ppp2r5d, Ppp3r1, Ppp6r3, Prickle1, Prkar2a, Pkd1, Proc,
Prokr2, Prpsap1, Psmb3, Psme4, Pspc1, Pstpip1, Ptbp1, Tep1, Ptges2, Ptgis, Ptms, Purb, Pusl1, Pycr1, Rab10, Rab12, Rab2a, Rab40c, Rabif, Rad21, Rad54b, Raet1e, Ranbp3, Ranbp6, Rarg,
Rasa3, Rasl12, Rb1cc1, Rbm4b, Rce1, Pan2, Rel, Rela, Rep15, Retsat, Rexo4, Rgs3, Rhbdd3, Rhbdf2, Rhbg, Rhoa, Rilp, Rims2, Ripk2, Rmnd1, Rnf114, Rnf139, Rnf182, Rnf19b, Rnf215,
Rnf41, Rock1, Romo1, Rpa3, Rpl28, Rpl7l1, Rps20, Rps26, Rps27a, Rps6kb2, Rps6kl1, Rpusd2, Rtn4, Runx3, Sac3d1, Sack1h, Samd4b, Sap30l, Sardh, Sbno1, Scaf11, Scamp3, Scyl1, Sdcbp, Sdr9c7,
Sec14l2, Sec16b, Sema3b, Sema3f, Sema4c, Senp1, Serpinf2, Sertad2, Setd2, Sf3a1, Sfta2, Sh3bgr, Sik3, Sipa1, Sirt7, Sit1, Slamf7, Slc11a2, Slc12a3, Slc13a4, Slc17a9, Slc19a2, Slc20a1, Slc25a13, Slc25a32,
Slc25a34, Slc25a41, Slc26a2, Slc26a6, Slc2a13, Slc33a2, Slc35c1, Slc35e3, Slc35e4, Slc35f3, Slc38a2, Slc38a8, Slc39a5, Slc39a9, Slc3a2, Slc43a1, Slc44a2, Slc44a3, Slc46a1, Slc4a1, Slc4a2, Lat2, Slc9d1, Smarcd3, Smg1,
Smo, Smpd4, Smpdl3b, Smtn, Snrk, Snrpd1, Snx15, Snx32, Snx8, Son, Sp1, Sp100, Spata2, Spats2, Spr, Spred2, Sprn, Spsb3, Sqle, Srcin1, Srebf1, Srrd, Srsf3, Sstr3, St3gal1,
St3gal4, Stard7, Stk10, Stra8, Sun3, Suv39h2, Sybu, Syvn1, Taf2, Tbc1d10a, Tbc1d10c, Tbc1d14, Tbx2, Tcea3, Tcf25, Tcta, Tet3, Tfdp1, Tgm7, Thoc5, Timm44, Tjap1, Tlcd1, Tm6sf2, Tm7sf2,
Tmem106b, Tmem117, Tmem123, Tmem130, Tmem132a, Tmem132b, Tmem134, Tmem151a, Tmem168, Tmem17, Tmem204, Tmem210, Tmem229a, Tmem63a, Tmem64, Tmem65, Tmem68, Tmprss6, Tmub1, Tnf, Tns3, Tns4, Tox, Tpsg1, Treml2,
Treml4, Trib1, Trim25, Trim38, Trim65, Trim7, Trmt1, Trmt61a, Trps1, Trpt1, Tsc22d4, Tsga13, Tspan12, Tspan33, Tst, Ttll5, Ttpa, Tubgcp3, Tug1, Twf1, Txndc9, Txnrd2, Ube2g1, Ube2h, Ubn1,
Ubr3, Ubr4, Ubtd2, Ugp2, Unc13d, Upf3a, Uqcr10, Urgcp, Urod, Usp34, Vamp8, Vma12, Vps11, Vps54, Vrk2, Vsnl1, Wac, Wdfy2, Wdr3, Wdr91, Whr1, Wipi2, Wrap53, Wwp1, Xbp1,
Rad51, Yap1, Yipf3, Yipf4, Ykt6, Ywhag, Zbtb2, Zbtb32, Zbtb9, Zdhhc1, Zdhhc16, Zeb1, Zfand2a, Zfat, Zfr2, Zfyve27, Zhx1, Zhx2, Zmat5, Zmiz2, Zmym5, Zmynd11, Znhit2, Znrf4

Study: PMID:21459322
